Organism: Mus musculus (genes given as human orthologs)
Source: Harmonizome dataset MPO Gene-Phenotype Associations
Set type: phenotype
Association: gene-phenotype associations from phenotyping studies of knockout mice
Measurement: association by various assays depending on phenotype

Genes (17):
GNGT1, RP1, CEP290, RPGR, LRAT, GJA10, PDE6B, ELOVL4, RHO, AIPL1, RPE65, MYO7A, RP1L1, CCDC66, LPCAT1, MERTK, ROM1

Gene set: retinal rod cell degeneration
a retrogressive impairment of function or destruction of one of the photoreceptor cell types of the vertebrate retina, in which the photopigment is in stacks of membranous disks separate from the outer cell membrane (Mammalian Phenotype Ontology, MP_0008451)
Link: http://www.informatics.jax.org/searches/Phat.cgi?id=MP:0008451
